Organism: Homo sapiens
Source: miEAA, NPInter mature

microRNAs (9):
hsa-miR-106a-3p hsa-miR-134-5p hsa-miR-187-3p hsa-miR-3118 hsa-miR-346 hsa-miR-361-3p hsa-miR-409-5p hsa-miR-532-3p hsa-miR-6504-3p

microRNA set: RP11-295G20.2
